# 1-5 finger complete cutaneous syndactyly

Organism: Homo sapiens
Source: Human Phenotype Ontology gene annotations

Genes with this phenotype in their diseases (1):
- LMBR1 (limb development membrane protein 1): syndactyly type 4 (OMIM:186200)

Identifier: HP:0006088
Parent terms: is a Cutaneous finger syndactyly
